GO term: CAAX-box protein processing
Species: Mus musculus
Database: Gene Ontology annotations
Description: The second process in a series of specific posttranslational modifications to the CAAX box region of CAAX box proteins, in which the last three amino acids of the protein (AAX) are removed by proteolysis.
Identifier: GO:0071586
Parent terms: is a protein processing; part of CAAX-box protein maturation
Aspect: biological process
Evidence codes: IBA biological aspect of ancestor; IEA electronic annotation; ISO sequence orthology; ISS sequence or structural similarity

Genes annotated directly (3):
- Rce1 (Ras converting CAAX endopeptidase 1): involved in, IEA; ISS; IBA; ISO
- Usp17le (ubiquitin specific peptidase 17-like E): involved in, ISS
- Zmpste24 (zinc metallopeptidase, STE24): involved in, IEA; IBA
